Organism: Homo sapiens
Source: CellMarker 2.0
Tissue: Nasal mucosa
Condition: normal

Marker genes (1):
- CD69 (CD69 molecule): experiment (PMID 31361601)

Cell type: B cell, Nasal mucosa
Cell Ontology: CL:0000236
Papers: Innate and adaptive nasal mucosal immune responses following experimental human pneumococcal colonization. The Journal of clinical investigation 2019 (PMID 31361601)
